microRNA set: phosphatidylinositol catabolic process (GO:0031161)
Species: Homo sapiens
Database: miEAA, GO Annotations indirect mature

microRNAs (14):
hsa-miR-519d-3p, hsa-miR-192-5p, hsa-miR-142-3p, hsa-miR-106b-5p, hsa-miR-93-5p, hsa-miR-20b-5p, hsa-miR-215-5p, hsa-miR-186-5p, hsa-miR-30c-5p, hsa-miR-17-5p, hsa-miR-20a-5p, hsa-miR-335-5p, hsa-miR-1-3p, hsa-miR-155-5p
